Transcription factor: HOXC6 (homeobox C6)
Species: Homo sapiens
Database: ChEA3 tissue library, innate immunity
Content: genes co-expressed with the factor in samples of this tissue

Co-expressed genes (300):
PRTG, RP11-12A20.6, ADGRA2, PDCD6IPP2, HOXA10, RP11-578F21.10, GOLGA8R, CLEC2A, GOLGA8N, HOXC5, HOXC4, PDYN, CCDC144A, HOXA13, MCIDAS, AC055876.1, BOD1L2, H3C2, RP11-555K2.2, UROC1, ERLIN1, HOXC10, GOLGA8M, GFI1, RP11-578F21.13,
GLO1, COX8C, HOXA11, PDK1, CAB39L, MSRB3, GOLGA8J, HOXA9, CLEC2B, HOXA3, AC159540.14, MYB, H2BC13, RP11-382B18.5, CTSG, H2AC13, H3C3, NDUFB4P6, IRX3, BMI1, PPARGC1A, KRT18P60, CCDC144BP, ATP8B3, H2BC17,
RAB44, RP11-134N8.2, LYST, ANKRD36C, CNN1, PITX2, CTD-2566J3.2, CYP46A1, HOXC8, CYP11B1, WHAMMP2, PRB4, ADAM32, HOXB9, UHRF2P1, DSC3, HAND1, CCDC136, TYRP1, H2AC11, H3C10, FOXC2, NPNT, TEK, AFF2,
RP11-815J4.6, ACTA2, TRABD2B, NNMT, TMEM247, RNF220, TAGLN, BDKRB1, RAB27B, H2BC11, ELOA3P, SLCO2A1, FBLIM1, KCNE4, MKRN5P, H2BC7, MEIS1, FDCSP, ANKRD27, ACTC1, CTD-2540L5.9, RP11-162G10.1, GDF6, S100P, CCDC169,
HSPB8, KRT8, ARHGAP8, H3C15, H3C14, NPPB, PHACTR3, CEP152, CLTCL1, PDZD8, BNC1, GDF2, GKN1, ANKRD28, MAVS, NRXN3, JPH2, FANCD2, RNF24, RP11-511I11.2, SLC25A12, ANKRD30BL, EGFLAM, HOXA5, KRT18,
HAS2, H2BC5, USP8, PAPPA, ANKRD36, BRWD1, MGA, COL8A1, CLDN11, PTPN14, FOXL1, MYOCD, H3C7, FBXO15, AVL9, THSD1, GANC, FRK, FDFT1, ANKRD36BP2, ASB3, RP11-578F21.6, NOPCHAP1, TYRO3, HMGA2,
PLD5, NKX2-5, SLC26A9, SHISA2, ANK3, ARHGEF26, ANXA8L1, SCYL3, KRTAP2-3, SLC60A2P1, PLAG1, ARID5B, MAB21L3, RP11-354K4.1, ZC3H8, FGF8, SHH, NHSL1, DPP6, PRB2, SPATA17, AL590762.10, NAALADL2, AC004386.4, RP11-324H7.1,
SIX3, RPAP2, ZNF101P2, SMAD2, EEF1A1P31, FLVCR1, NT5DC3, RPS3AP46, KAT7, METTL8, ARIH1, TTLL5, PKP2, GSDMB, ZNHIT1P1, ZNF285, RP3-431A14.4, ANKS1B, ARHGEF10, NEUROD1, SETDB2, MARCKSL1P2, CPZ, CPEB1, NMD3,
SLC24A2, AC006509.7, HOXC9, LL0XNC01-73E8.1, HERC4, RP11-24B13.2, AC008565.1, SLX4IP, GPR87, TBC1D8B, SLC4A1, ERBB3, HEPACAM, TCIM, ZNF546, ZNF462, EYA1, CNDP1, RNF152, ZDHHC14, SLC13A5, DCD, CCN1, CFAP69, HERC2P9,
SKINT1L, AAK1, PTGR3, OSBPL6, RP5-928E24.4, UNC79, CDH19, MMS22L, WDPCP, STARD9, GALK2, ARSI, SLC35A3, SLC3A1, GOLGA2P5, CTD-2062F14.2, PRRT2, NID2, RP11-534P19.1, RP11-38O23.4, ZNF688, LMCD1, DLC1, ZBTB25, USP32P1,
KB-1980E6.2, KRT7, NEDD4, ZNF397, PAQR6, STAR, RAD54L2, EXPH5, SRGAP1, ZNF442, OR9Q1, WDR43, UBXN6, PHLDB2, SHOX, CCDC122, TRIM59, SRSF11, INPP5F, SPTLC3, GEMIN6, CCNI2, CEP41, GOLGA6L2, DSP,
NXF3, MIX23, PRKAR2A, RP11-229P13.2, RP11-503N18.5, PCSK5, COMMD3, TIGD1, H2BC26, AFG2A, GATA6, TMC3, HAPLN1, FAM228B, CYP3A5, MIPOL1, ELOA3BP, CNOT7, COMP, RP11-628J14.1, SPP2, SOHLH2, CCBE1, ZNF83, MYCBP2
